# CdaR iModulon

Organism: Escherichia coli K-12 MG1655
Source: iModulonDB, dataset precise278
Method: independent component analysis of an RNA expression compendium
Expression variance explained: 0.00%

Member genes:
- cdaR (b0162): DNA-binding transcriptional activator CdaR [Transcription]
- dmlA (b1800): D-malate/3-isopropylmalate dehydrogenase (decarboxylating) [Energy production and conversion]
- gudD (b2787): D-glucarate dehydratase [Cell wall/membrane/envelope biogenesis]
- gudX (b2788): glucarate dehydratase-related protein [Cell wall/membrane/envelope biogenesis]
- gudP (b2789): galactarate/glucarate/glycerate transporter GudP [Inorganic ion transport and metabolism]
- garK (b3124): glycerate 2-kinase 1 [Carbohydrate transport and metabolism]
- garR (b3125): tartronate semialdehyde reductase [Lipid transport and metabolism]
- garL (b3126): alpha-dehydro-beta-deoxy-D-glucarate aldolase [Carbohydrate transport and metabolism]
- garP (b3127): galactarate/glucarate/glycerate transporter GarP [Inorganic ion transport and metabolism]
- garD (b3128): galactarate dehydratase [Amino acid transport and metabolism]

Regulator: CdaR
Function: Glucarate catabolism
Category: Carbon Source Utilization
Overlap with the known regulon: precision 90%, recall 100%
